Ganglioside GD2 (d18:0/22:1(13Z))
Homo sapiens, Harmonizome dataset HMDB Metabolites of Enzymes

Link: http://www.hmdb.ca/metabolites/HMDB11845
Set type: metabolite
Association: protein-metabolite associations by manual literature curation
Measurement: association by literature curation

Genes (39):
PIGU CD1D PIGT CD1A PIGL GLTPD2 NPC2 PIGS PIGX B3GNT5 PIGG PIGW GM2A PLEKHA8 PIGM CD1B LBP PIGO PIGF GPAA1 PIGK CD1C GLTP B3GALT5 PIGC
CPTP PIGZ PLEKHA8P1 PIGN PIGB PIGH PIGA CD1E PIGQ PIGV GBA2 PIGY GBGT1 PIGP
